GO term: checkpoint clamp complex
Species: Mus musculus
Database: Gene Ontology annotations
Description: Conserved heterotrimeric complex of PCNA-like proteins that is loaded onto DNA at sites of DNA damage.
Identifier: GO:0030896
Synonyms: CCC; Rad9-Hus1-Rad1 (9-1-1) clamp complex
Parent terms: is a nuclear protein-containing complex; part of condensed nuclear chromosome
Aspect: cellular component
Evidence codes: IBA biological aspect of ancestor; IEA electronic annotation; ISO sequence orthology

Genes annotated directly (5):
- Rad1 (RAD1 checkpoint DNA exonuclease): part of, IBA; IEA; ISO
- Hus1b (HUS1 checkpoint clamp component B): part of, IEA; IBA
- Rad9b (RAD9 checkpoint clamp component B): part of, IEA; IBA
- Rad9a (RAD9 checkpoint clamp component A): part of, IEA; IBA; ISO
- Hus1 (HUS1 checkpoint clamp component): part of, IEA; IBA; ISO
